# carcinoma

Organism: Homo sapiens
Source: Rat Genome Database disease ontology annotations
Further genes annotated only to more specific terms: 15424
Evidence codes: EXP inferred from experiment; IAGP association of genotype and phenotype; ISO sequence orthology

A cell type cancer that has material basis in abnormally proliferating cells derives from epithelial cells.

Genes annotated directly (171):
- ACTG1: EXP from CTD PMID:16316942
- RBP4: EXP from CTD PMID:16316942
- LSR: EXP from CTD PMID:12376462
- CORO1A: EXP from CTD PMID:21489049
- PHB1: EXP from CTD PMID:12376462
- LPL: EXP from CTD PMID:12376462
- UBE2I: EXP from CTD PMID:16316942
- CCND1: EXP from CTD PMID:12376462
- FABP4: EXP from CTD PMID:16316942
- ANGPTL4: EXP from CTD PMID:21489049
- VAMP8: EXP from CTD PMID:16316942
- ACSL1: EXP from CTD PMID:16316942
- ATP5IF1: EXP from CTD PMID:12376462
- RCN1: EXP from CTD PMID:16316942
- TP63: EXP from CTD PMID:23271742
- UCP2: EXP from CTD PMID:16316942
- MIF: EXP from CTD PMID:12376462
- URI1 (URI1 prefoldin like chaperone): EXP from CTD PMID:21397856
- NDN: EXP from CTD PMID:21489049
- G0S2 (G0/G1 switch 2): EXP from CTD PMID:16316942
- RHOA: EXP from CTD PMID:24816255
- COL5A1: EXP from CTD PMID:12376462
- GATA3: EXP from CTD PMID:16316942
- ESR2 (estrogen receptor 2): EXP from CTD PMID:15637090
- KITLG: EXP from CTD PMID:16316942
- NSMF: EXP from CTD PMID:12376462
- VHL: EXP from CTD PMID:16061637
- SOD2: EXP from CTD PMID:10853026
- RASGRF2: EXP from CTD PMID:12606953
- CDC42: EXP from CTD PMID:16316942
- GSS: EXP from CTD PMID:12376462
- GGT1: EXP from CTD PMID:12376462
- GSTP1: EXP from CTD PMID:11196146
- TSC22D1: EXP from CTD PMID:16316942
- SGK1: EXP from CTD PMID:16316942
- EPCAM: EXP from CTD PMID:16316942
- CSN3: EXP from CTD PMID:16316942
- CDH1: EXP from CTD PMID:16316942
- TLR4: EXP from CTD PMID:22180778
- KYAT1: EXP from CTD PMID:20663906
- CDS1: EXP from CTD PMID:16316942
- STMN1: EXP from CTD PMID:12376462
- LGALS7: EXP from CTD PMID:16316942
- TF: EXP from CTD PMID:16316942
- BCL2L1: EXP from CTD PMID:10426811
- BASP1: EXP from CTD PMID:12376462
- MT-CO1: EXP from CTD PMID:12376462
- TMEM37: EXP from CTD PMID:21489049
- CSN2: EXP from CTD PMID:16316942
- LIN7A: EXP from CTD PMID:12376462
- STAT3: EXP from CTD PMID:16316942
- TUBB2B: EXP from CTD PMID:12376462
- SCARB1: EXP from CTD PMID:12376462
- IL6ST: EXP from CTD PMID:12606953
- PTGS2: EXP from CTD PMID:10485483
- PTGS1 (prostaglandin-endoperoxide synthase 1): EXP from CTD PMID:12189197
- KRT71: EXP from CTD PMID:16316942
- EFEMP1: EXP from CTD PMID:12376462
- RASA1: EXP from CTD PMID:12606953
- PGAM1: EXP from CTD PMID:16316942
- CSF3: EXP from CTD PMID:9018096
- PLK2 (polo like kinase 2): EXP from CTD PMID:12376462
- PTN: EXP from CTD PMID:16316942
- PTEN (phosphatase and tensin homolog): EXP from CTD PMID:9326929
- ABCB1: EXP from CTD PMID:21332314
- LY96: EXP from CTD PMID:22180778
- MET: EXP from CTD PMID:20661229
- RAN: EXP from CTD PMID:12376462
- PLAUR: EXP from CTD PMID:15302576
- PDGFA: EXP from CTD PMID:12376462
- MPZL1 (myelin protein zero like 1): EXP from CTD PMID:16316942
- RPL3: EXP from CTD PMID:16316942
- CNN3: EXP from CTD PMID:12376462
- PPARA: EXP from CTD PMID:11137312
- GLYCAM1: EXP from CTD PMID:16316942
- THRSP: EXP from CTD PMID:16316942
- SLC25A10: EXP from CTD PMID:12376462
- CDKN1A: ISO PMID:10430900
- ANXA4: EXP from CTD PMID:16316942
- RPL6: EXP from CTD PMID:12376462
- GATM: EXP from CTD PMID:16316942
- PRDX2: EXP from CTD PMID:16316942
- TFAP2E: IAGP from ClinVar PMID:25741868
- ADCY5: EXP from CTD PMID:12376462
- CCNH (cyclin H): EXP from CTD PMID:12606953
- FHIT: EXP from CTD PMID:16061637
- EZR: EXP from CTD PMID:12376462
- ACTB: EXP from CTD PMID:16316942
- DBI: EXP from CTD PMID:12376462
- AQP1: EXP from CTD PMID:12376462
- ALCAM: EXP from CTD PMID:16316942
- TYMP: EXP from CTD PMID:11103787
- S1PR1 (sphingosine-1-phosphate receptor 1): EXP from CTD PMID:12376462
- TLE4: EXP from CTD PMID:12376462
- OXT: EXP from CTD PMID:8647655
- GSTT1: EXP from CTD PMID:20663906
- ID3: EXP from CTD PMID:12376462
- ATP7B: EXP from CTD PMID:11802810
- ESR1: EXP from CTD PMID:15637090
- RB1: EXP from CTD PMID:14522882
- SCD: EXP from CTD PMID:12376462
- EPHX1: EXP from CTD PMID:12376462
- TSHR: EXP from CTD PMID:9062474
- GDA: EXP from CTD PMID:12376462
- RPS14: EXP from CTD PMID:16316942
- HRAS (HRas proto-oncogene, GTPase): EXP from CTD PMID:8185828
- BRCA1 (BRCA1 DNA repair associated): EXP from CTD PMID:12203372
- EGR1: disease progression, ISO PMID:19200397
- TGFB1: EXP from CTD PMID:12417722
- MERTK: EXP from CTD PMID:19028587
- HBA1 (hemoglobin subunit alpha 1): EXP from CTD PMID:12376462
- MGP (matrix Gla protein): EXP from CTD PMID:12376462
- KRT5: EXP from CTD PMID:12376462
- ANXA1 (annexin A1): EXP from CTD PMID:12376462
- PSME1: EXP from CTD PMID:16316942
- TP53I3: EXP from CTD PMID:21489049
- KRAS: EXP from CTD PMID:10545420
- STAT5A: EXP from CTD PMID:12376462
- TP53: EXP from CTD PMID:17450239
- TRPS1: EXP from CTD PMID:16316942
- ACTN4 (actinin alpha 4): EXP from CTD PMID:12376462
- SOX9: EXP from CTD PMID:16316942
- S100A6: EXP from CTD PMID:16316942
- INSIG1: EXP from CTD PMID:12376462
- DNMT1: EXP from CTD PMID:21458988
- EGFR: EXP from CTD PMID:15302576
- DUSP6: EXP from CTD PMID:16316942
- H3-3B: ISO from CTD PMID:16316942
- PKM: EXP from CTD PMID:16316942
- SNCG: EXP from CTD PMID:16316942
- TKT: EXP from CTD PMID:12376462
- ENO1: EXP from CTD PMID:12376462
- SPINT2: EXP from CTD PMID:16316942
- TPM3: EXP from CTD PMID:12376462
- PTBP1: EXP from CTD PMID:12376462
- EEF1A1: EXP from CTD PMID:12376462
- PIK3R1: EXP from CTD PMID:12606953
- PGR: EXP from CTD PMID:15637090
- HIF1A: EXP from CTD PMID:19808899
- FN1: EXP from CTD PMID:12376462
- DNMT3B: EXP from CTD PMID:21458988
- HNRNPA1: EXP from CTD PMID:16316942
- PRLR (prolactin receptor): EXP from CTD PMID:16316942
- TGFBR2: EXP from CTD PMID:10789724
- SLC12A2: EXP from CTD PMID:12376462
- CAPZB: EXP from CTD PMID:16316942
- MYC: EXP from CTD PMID:2228319
- PEBP1: EXP from CTD PMID:12376462
- YWHAZ: EXP from CTD PMID:12376462
- RBP1: EXP from CTD PMID:12376462
- PADI4: EXP from CTD PMID:12376462
- PSMA4: EXP from CTD PMID:16316942
- ID4: EXP from CTD PMID:14633621
- SELENOP: EXP from CTD PMID:12376462
- EIF5A: EXP from CTD PMID:16316942
- GNAI2 (G protein subunit alpha i2): EXP from CTD PMID:16316942
- EP300: IAGP from ClinVar PMID:15706485
- SRSF2: EXP from CTD PMID:16316942
- ACKR3 (atypical chemokine receptor 3): EXP from CTD PMID:22180778
- HPGD: treatment, ISO PMID:18058808
- CASK: EXP from CTD PMID:12376462
- OTOF: IAGP from ClinVar PMID:25741868
- XDH: EXP from CTD PMID:12376462
- MDH2: EXP from CTD PMID:12376462
- CDK4: EXP from CTD PMID:12376462
- MRC2: EXP from CTD PMID:16316942
- FURIN: EXP from CTD PMID:12376462
- BCL2: EXP from CTD PMID:10426811
- CSF2: EXP from CTD PMID:11605069
- SNRPD3: EXP from CTD PMID:16316942
- DES (desmin): EXP from CTD PMID:12376462

Identifier: DOID:305
Synonyms: anaplastic carcinoma; anaplastic carcinomas; Carcinomas; Carcinomatoses; Carcinomatosis; epithelial cancer
Parent terms: is a cell type cancer; is a Glandular and Epithelial Neoplasms
Child terms with annotated genes: small cell carcinoma (104); salivary gland carcinoma (5); gastrointestinal carcinoma (4); NUT midline carcinoma (1); colorectal carcinoma (3252); adenoid cystic carcinoma (115); tongue carcinoma (1); prostate carcinoma (146); esophageal carcinoma (241); vulva carcinoma (4); colon carcinoma (3206); parathyroid carcinoma (1); head and neck carcinoma (1988); squamous cell carcinoma (3703); peritoneal carcinoma (2); neuroendocrine carcinoma (99); ovary epithelial cancer (11754); glottis carcinoma (1); laryngeal carcinoma (33); transitional cell carcinoma (125); endometrial carcinoma (8402); cervix carcinoma (45); adenocarcinoma (14847); papillary carcinoma (10); embryonal carcinoma (36); skin carcinoma (180); breast carcinoma (314); bronchus carcinoma (2348); lung carcinoma (2358); adrenal carcinoma (1); thyroid gland carcinoma (8572); ovarian carcinoma (11746); bladder carcinoma (11); sarcomatoid carcinoma (2); renal carcinoma (6710); mucoepidermoid carcinoma (4); large cell carcinoma (11); bile duct carcinoma (2430); pancreatic carcinoma (1089); small intestine carcinoma (6); anal carcinoma (2); nasal cavity carcinoma (4); gallbladder carcinoma (21); Ehrlich tumor carcinoma (3); retinal hemangioblastoma (2); stomach carcinoma (93); choroid plexus carcinoma (5); malignant cystadenoma (11717); cerebellar angioblastoma (1); liver carcinoma (5423); in situ carcinoma (148); Adult Pancreatic Cancer (1); Carcinoma, Lewis Lung (11); Familial Pancreatic Carcinoma (1167); nasopharynx carcinoma (68)
